Organism: Homo sapiens
Source: Harmonizome dataset DISEASES Text-mining Gene-Disease Association Evidence Scores
Set type: disease
Association: gene-disease associations from automated text-mining of biomedical literature
Measurement: association by text-mining

Genes (29):
CILP, ZNF410, FOXD3, GPT, ERG, TXNL1, IFNG, TSC1, CELA3B, LYVE1, ENO1, WFS1, EPX, CD34, IL15, AGO2, KITLG, PIDD1, MIB1, PER2, F8, HBA1, SELL, TSC2, HBA2,
FTL, FTH1, ZNF135, PDPN

Set: lymphangitis
A lymphatic system disease that is characterized by inflammation of the lymphatic channels which occurs as a result of infection at a site distal to the channel. It is caused by Streptococcus pyogenes (Group A strep) or Staphylococcus aureus. Lymphangitis is also sometimes called blood poisoning. (Human Disease Ontology, DOID_9317)
